# GOBP_MEDIUM_CHAIN_FATTY_ACID_BIOSYNTHETIC_PROCESS

Organism: Mus musculus
Source: MSigDB 2026.2.Mm, GO biological process

medium-chain fatty acid biosynthetic process

Members (5):
Abhd2, Abhd3, Acot7, Olah, Oxsm

Exact source: GO:0051792
